# Cortical Dysplasia

Organism: Homo sapiens
Source: Harmonizome dataset DisGeNET Gene-Disease Associations
Set type: disease
Association: gene-disease associations curated from genetic association studies
Measurement: genetic association by data aggregation from genome-wide association and other genetic association studies

The presence of developmental dysplasia of the cerebral cortex. (Human Phenotype Ontology, HP_0002539)

Genes (116):
ADGRG1 ADGRV1 AIMP1 AKT1 AKT3 AQP4 ARHGAP31 ASNS B3GALNT2 B3GNT1 CC2D1A CLIP1 CNTNAP2 CRADD CRBN CUX2 DAG1 DCPS DCX DDX3X DEPDC5 DLG4 DYNC1H1 EDC3 EMX2
EZR FAM20C FBXO31 FERRY3 FGFR1 FMN2 FOXC1 FRRS1L FZD2 GABRD GABRG2 GAP43 GRIK2 GRIN2A GRIN2B HCN1 HNMT HRAS HSD17B4 HSPA14 HSPD1 IFNG KDM5B KIF2A KIF5C
KIFBP LGI1 LINS1 LMAN2L MAN1B1 MAP1B MAP2 MBOAT7 MED23 MED25 METTL23 MTOR NDST1 NES NF2 NPRL3 NR4A2 NSUN2 PAFAH1B1 PGAP1 PIGC PIK3CA PIK3CB PIK3CD PIK3CG
POMT1 PRSS12 PTEN RELN RSRC1 RTTN SARS1 SCN1A SCN1B SCN2A SCN9A SEMA6A SEPTIN5 SLC1A1 SLC35A2 SLC45A1 SNAP29 ST3GAL3 STX1B TBCD TBR1 TECR TGFB1 TNIK TRAPPC9
TSC1 TSC2 TUBB TUBB2A TUBB2B TUBB3 TUBB4A TUBG1 TUSC3 VPS37A VRK2 WARS2 WASHC4 WDR62 WNT1 ZC3H14

Link: https://www.disgenet.org/browser/0/1/0/C0431380
